Organism: Homo sapiens
Source: Human Reference Atlas ASCT+B tables
Organ: allen brain
References: Siletti, Kimberly et al. 2022. "Transcriptomic diversity of cell types across the adult human brain." bioRxiv. https://doi.org/10.1101/2022.10.12.511898; https://doi.org/10.1101/2022.10.12.511898

Gene markers (3):
ADAMTS20, FBN2, NPAS1

Cell type: MGE_254, allen brain
Located in: cerebral cortex
